# LEIGH SYNDROME DUE TO MITOCHONDRIAL COMPLEX I DEFICIENCY

Organism: Homo sapiens
Source: Enrichr library DisGeNET
Set type: genes associated with a disease
Resource: https://www.disgenet.org

Genes (20):
- COX15 (cytochrome c oxidase assembly factor COX15)
- MT-ATP6 (mitochondrially encoded ATP synthase 6)
- MT-ND3 (mitochondrially encoded NADH dehydrogenase 3)
- MT-ND5 (mitochondrially encoded NADH dehydrogenase 5)
- MTFMT (mitochondrial methionyl-tRNA formyltransferase)
- NARS2 (asparaginyl-tRNA synthetase 2, mitochondrial)
- NDUFA10 (NADH:ubiquinone oxidoreductase subunit A10)
- NDUFA12 (NADH:ubiquinone oxidoreductase subunit A12)
- NDUFA9 (NADH:ubiquinone oxidoreductase subunit A9)
- NDUFAF5 (NADH:ubiquinone oxidoreductase complex assembly factor 5)
- NDUFAF6 (NADH:ubiquinone oxidoreductase complex assembly factor 6)
- NDUFS3 (NADH:ubiquinone oxidoreductase core subunit S3)
- NDUFS4 (NADH:ubiquinone oxidoreductase subunit S4)
- NDUFS7 (NADH:ubiquinone oxidoreductase core subunit S7)
- NDUFS8 (NADH:ubiquinone oxidoreductase core subunit S8)
- NDUFV1 (NADH:ubiquinone oxidoreductase core subunit V1)
- POLG (DNA polymerase gamma, catalytic subunit)
- SCO2 (synthesis of cytochrome C oxidase 2)
- SDHA (succinate dehydrogenase complex flavoprotein subunit A)
- SURF1 (SURF1 cytochrome c oxidase assembly factor)
